Organism: Mus musculus
Source: MSigDB 2026.2.Mm, Mammalian Phenotype Ontology

Members (5):
- Fstl1 (follistatin-like 1)
- Hck (Hck proto-oncogene, Src family tyrosine kinase)
- Igf2r (insulin-like growth factor 2 receptor)
- Nr3c1 (nuclear receptor subfamily 3, group C, member 1)
- Pdgfra (platelet derived growth factor receptor, alpha polypeptide)

Set: MP_PULMONARY_HYPERPLASIA
increase in the number of normal cells in normal arrangement in the lung, typically resulting in increased size
Exact source: MP:0004202
